Organism: Canis lupus familiaris
Source: Gene Ontology annotations
Aspect: molecular function
Evidence codes: IEA electronic annotation

Genes annotated directly (1):
- TKT: enables, IEA

Further genes annotated to more specific terms (3):
- TKTL1
- TALDO1
- HACL2 (2-hydroxyacyl-CoA lyase 2)

GO term: transketolase or transaldolase activity
Catalysis of the transfer of an aldehyde or ketonic group from one compound (donor) to another (acceptor).
Identifier: GO:0016744
Synonyms: transferase activity, transferring aldehyde or ketonic groups
Parent terms: is a transferase activity
Child terms with annotated genes: acetolactate synthase activity (1); transaldolase activity (1); transketolase activity (2)
